Organism: Caenorhabditis elegans
Source: Alliance of Genome Resources disease annotations
Evidence codes: IEA electronic annotation

Associated genes (9):
- C35A11.4 (Major facilitator superfamily (MFS) profile domain-containing protein): marker via orthology, IEA based on SLC2A1 (Hsa)
- ver-4 (Tyrosine-protein kinase receptor ver-4): implicated via orthology, IEA based on KDR (Hsa); IEA based on FLT4 (Hsa)
- F53H8.3 (Major facilitator superfamily (MFS) profile domain-containing protein): marker via orthology, IEA based on SLC2A1 (Hsa)
- K08F9.1 (Major facilitator superfamily (MFS) profile domain-containing protein): marker via orthology, IEA based on SLC2A1 (Hsa)
- ver-1 (Protein ver-1): implicated via orthology, IEA based on KDR (Hsa); IEA based on FLT4 (Hsa)
- F13B12.2 (Major facilitator superfamily (MFS) profile domain-containing protein): marker via orthology, IEA based on SLC2A1 (Hsa)
- R09B5.11 (Facilitated glucose transporter homolog): marker via orthology, IEA based on SLC2A1 (Hsa)
- fdgt-1 (Facilitated glucose transporter protein 1): marker via orthology, IEA based on SLC2A1 (Hsa)
- ver-3 (Tyrosine-protein kinase receptor ver-3): implicated via orthology, IEA based on FLT4 (Hsa); IEA based on KDR (Hsa)

Further genes annotated to more specific terms (8):
cat-1, cyd-1, gcn-2, hif-1, lin-12, vhl-1, zmp-5, zmp-6

Disease: capillary hemangioma
A hemangioma that is characterized by the presence of capillary-sized vascular channels without prominent epithelioid endothelial cells.
Identifier: DOID:2725
Synonyms: capillary haemangioma; capillary hemangiomas; cellular hemangioma of infancy; congenital vascular hamartoma; congenital vascular naevus; infantile hemangioma
Parent terms: is a bone benign neoplasm; is a capillary disease; is a hemangioma; is a orbital disease
Child terms with annotated genes: pulmonary venoocclusive disease 2 (1); hemangioblastoma (7)
